# multiple antiapoptotic pathways from igf-1r signaling lead to bad phosphorylation

Organism: Homo sapiens
Source: Harmonizome dataset Biocarta Pathways
Set type: pathway
Association: protein-pathway associations from curated pathways
Measurement: association by literature curation

Genes (13):
- BAD (BCL2 associated agonist of cell death)
- GRB2 (growth factor receptor bound protein 2)
- HRAS (HRas proto-oncogene, GTPase)
- IGF1 (insulin like growth factor 1)
- IGF1R (insulin like growth factor 1 receptor)
- IRS1 (insulin receptor substrate 1)
- MAPK3 (mitogen-activated protein kinase 3)
- PIK3CA (phosphatidylinositol-4,5-bisphosphate 3-kinase catalytic subunit alpha)
- PIK3R1 (phosphoinositide-3-kinase regulatory subunit 1)
- RAF1 (Raf-1 proto-oncogene, serine/threonine kinase)
- SHC1 (SHC adaptor protein 1)
- SOS1 (SOS Ras/Rac guanine nucleotide exchange factor 1)
- YWHAH (tyrosine 3-monooxygenase/tryptophan 5-monooxygenase activation protein eta)

Link: http://cgap.nci.nih.gov/Pathways/BioCarta/h_igf1rPathway
